lysosome
Homo sapiens, Harmonizome dataset COMPARTMENTS Text-mining Protein Localization Evidence Scores

A small lytic vacuole that has cell cycle-independent morphology and is found in most animal cells and that contains a variety of hydrolases, most of which have their maximal activities in the pH range 5-6. The contained enzymes display latency if properly isolated. About 40 different lysosomal hydrolases are known and lysosomes have a great variety of morphologies and functions. (Gene Ontology, GO_0005764)

Set type: cellular component
Association: protein-cellular component associations from automated text-mining of biomedical literature
Measurement: association by text-mining

Genes (1286):
ACP3, CTSD, GUSB, CTSB, CTSS, LAMP1, GBA1, CTSL, GLB1, GAA, LAMP2, M6PR, IDUA, NPC1, GLA, ARSA, HEXA, IGF2R, BECN1, SMPD1, MPO, HEXB, LYZ, CTSA, ARSH,
IDS, CD63, NPC2, PSAP, CTSH, FTH1, FTL, ATG5, ALB, ACP2, NAGLU, MCOLN1, CTSG, HEXD, TPP1, TF, CLN3, ALPG, ALPP, ALPL, MTOR, PPT1, CTSC, ATG7, ARSB,
SGSH, DNAH8, EEA1, INS, AGA, CTSK, ATP12A, ATP4A, TFRC, CHIT1, SQSTM1, CBL, MAP1LC3B, GALNS, GALC, GM2A, DPP7, MAN2B1, TFEB, PGRMC1, NT5E, NAGA, CD4, ELANE, EGFR,
CAT, PRF1, CTNS, MRC1, LAP3, ASAH1, ATP13A2, PIK3C3, SLC17A5, CLN5, TG, LDLR, ATG12, DNASE2, CLN6, LRP2, LTF, MAP4, LYST, MANBA, CST4, ULK1, PRTN3, MAPT, TPCN2,
NEU1, CASP3, LGMN, CTSE, GNPTAB, CST3, IGF2, HLA-DMA, CD68, TLR9, HLA-B, HPS1, MAP2, LIPA, APOE, IFI30, HGS, PRKN, GGT1, CSTB, RAB27A, AKT1, GNPTG, CMA1, NEDD4,
SORT1, DECR1, REN, CLN8, TNF, SOD2, SKAP2, CD1D, CHN2, NAGPA, C5AR1, NEU3, CARD17P, UGCG, ENGASE, TYR, SYT7, BLOC1S6, FCGRT, LAMP3, G6PC1, GZMB, GANC, GABARAP, PLA2G1B,
NLRP3, SCARB2, TPCN1, CTSZ, PTH, HPS4, OSTM1, PCSK9, GCG, SLC11A1, PRNP, APP, CEL, PLA2G15, RAB5A, CTRL, VAMP8, TSG101, CUBN, LRRK2, SELP, GBA2, BNIP3, GABARAPL1, ARSL,
ATG16L1, ATP6V0A1, CTSV, NDUFAB1, CST6, CSTA, PRCP, STAM, ATG4B, ARSD, LCT, UVRAG, GNLY, UNC93B1, FBXO32, MFSD8, CLCN7, USP8, TP53, HSPA4, IL1B, TGOLN2, SNX1, HSPA8, TYRP1,
HPS3, NSF, TLR7, UNC13D, VPS33A, STX7, NEU2, APOL1, RILP, LAPTM5, ERBB2, AP3B1, EDA, GNS, SNCA, ITGAM, NEDD4L, HYAL2, ANPEP, CD79A, ABCB9, BAX, POMC, CSN1S1, CAST,
GGA3, ATG3, CPB1, KNG1, FASLG, HPS5, VPS35, SERPINB1, VPS4A, TMEM106B, FUCA2, RAB34, CD164, GZMA, CFTR, TLR4, MDH1, INSR, SLC11A2, LAPTM4B, SERPINA1, HGSNAT, CHMP2B, TCN2, VPS16,
DRAM1, G6PD, GOT1, MDH2, PRL, CANX, DPP4, RNASEH2A, IGF1, CCL18, DTNBP1, RB1CC1, IDE, CAV1, ATG14, SCARB1, FUCA1, RAB38, HTT, PLG, AZU1, APOB, VTI1B, B2M, HPR,
MGAT4C, FN1, GOT2, MGAM, SUMF1, CD209, CSF2, BPI, PIK3R4, ABCA1, CD44, STX8, RUBCN, PYGB, PYGL, IL6, IL2, PYGM, BLOC1S5, CD86, HPSE, ANXA5, NAAA, ETFA, STX17,
BANF1, CD1B, WIPI1, FOXO3, SRC, ASGR2, GJA1, ATG101, ASGR1, PIKFYVE, CPA6, NEU4, CST7, CASP8, LPO, BLOC1S3, FURIN, RRAGC, RHEB, RAB32, STX6, ATP11A, GGH, TLR3, ATG10,
NBR1, NGF, CD40, HSP90AA1, PSEN1, CTSF, GSTA3, CP, GSTA4, GSTA2, HYAL1, GSTA1, SLC29A3, PI3, HLA-DRB1, CYLD, ACE, ESR1, GPX1, GJB6, LPL, GPX4, PPBP, PKM, P4HTM,
ARSG, ICAM1, VPS39, RAB7A, ACHE, VPS41, GPX5, MAN2C1, MME, NOTCH1, CXCR4, BACE1, DPAGT1, RAB27B, SNX2, FIG4, ABCA2, GSR, CHMP3, CD1C, SIAE, TLR2, PCLAF, STS, CNPY3,
CD34, HPS6, HP, CCK, HMGB1, LMBRD1, PKLR, EPX, ATP7A, STAM2, SNF8, FUT3, VPS36, FLOT1, SH3KBP1, VAMP7, VPS18, CALCOCO2, APOA1, MRC2, CAPN2, CHMP4B, TGFB1, OPTN, TBPL1,
MYD88, HDAC6, CALM2, CALM3, CALM1, STX4, SCPEP1, MOGS, SMPD2, EPS15, SYK, RRAGB, VAMP3, HRAS, ARRB1, SRGN, FBP1, CD163, ATG4C, BCHE, GGA1, CEACAM8, ENPEP, SNX17, CBLIF,
CD1E, CHMP4A, PCYOX1, CHID1, AQP2, TAT, ARF6, CALCA, BST2, TNFSF10, MBP, SNAPIN, SERPINB13, CLC, GRN, AMBP, TIA1, MGAT5, VPS29, HAMP, CD36, MAN2B2, LPA, PMEL, ATG13,
ATG4D, PF4, PLAU, SST, VAC14, AOAH, SNAP23, SERPINE2, LIPF, ACP5, CST2, DCT, F2RL1, SORL1, C3, SPAM1, ESX1, ANXA7, VPS33B, TMEM192, GAST, TOM1, BLOC1S1, MARCHF8, VCP,
TLR8, GAPDH, RPTOR, ABCB1, CD40LG, AP1M2, RAB22A, VPS25, MYLIP, JUN, MAP1LC3A, ADRB2, ATP6V0D2, MTR, ABCG2, CD74, AMBRA1, YKT6, CES1, BCKDHA, HAVCR1, RAB1A, UBE2K, SI, FCGR2A,
UBE2S, CHMP6, TPSD1, ATP7B, RAB29, ARRB2, CORO1A, RAB11A, IL1A, VPS28, CLCN6, ENTPD4, HMGCR, RAB12, STAT3, GRB2, NCSTN, GLTP, CLCN3, RNPEP, GGA2, CALR, ARL8B, ITGA2B, CDKN2A,
LGALS3, SCP2, BCL2L1, HSPA1B, UBE2H, SLC15A4, GPRASP1, RPS6KB1, DRAM2, IRGM, DCTN1, ANXA4, RNF115, IFNAR1, ERBB3, LCK, PLAT, CD83, LDHA, AP2M1, RET, HLA-C, TSPO, GHR, APEH,
CREG1, WASH7P, PPT2, NPPA, RAB5B, WASH6P, JAK2, WASHC1, LITAF, RAB1B, GABARAPL2, PIK3C2A, IFNA1, PTEN, TREH, HCK, PTGDS, CASP9, CLCN5, SLC40A1, STBD1, MCOLN2, RAP2B, ENTPD5, CD3G,
CEBPE, CYB5A, CD80, UBB, MIR4315-2, MIR4315-1, ARF1, CDH1, TYRO3, VWF, CPA3, HSP90B1, CYP2E1, CD38, KRT83, SNCB, UBQLN2, CXCL8, DENND3, NPS, NHERF1, GANAB, OGA, PRLR, CTBS,
FCGR1A, MET, RPS27A, BHMT, ODC1, VIPAS39, EPGN, NGFR, CXCL12, CSF3R, CAMP, VPS11, TMEM9B, IGKV3-20, ABCA4, VPS4B, EFNA5, F2, MSTN, NCAM1, KIR2DL3, AIFM1, GP1BA, GNRH1, ALDOC,
UBC, RNASE1, OCRL, HSPA1A, RAB21, NLRC4, MMUT, LDHAL6A, GGT2P, VEGFA, LARS1, STAMBP, TSKU, PLIN3, EIF4EBP1, GCNT1, CD9, LAMTOR4, MAP1A, SAR1A, ARF3, PREP, CEP104, NPEPPS, MMP9,
LAMP5, MBTPS1, RHO, SCAMP3, DHFR, PNLIP, CR1, IDH2, CLDN16, ATP6V0A2, IL2RA, GPNMB, PARP1, ANXA6, MTM1, FOS, P2RX7, SLC30A4, ATP6V0C, ENO2, SYTL5, UBXN6, SLC36A4, SERPINA4, SLC30A1,
SAA1, GCNT4, GNE, CST1, HSPBP1, HSD3B1, B3GAT1, ZKSCAN3, CCL3, RAB8A, HFE, MCOLN3, IFITM3, NDFIP2, EVA1A, PTCH1, CD19, EDN1, CTSO, AMELX, WDFY3, UGT1A1, AFP, S100A9, AMELY,
RNF19B, ASPG, MEFV, ATP6AP1, FGFR2, MAPK3, BLOC1S4, CPQ, BCL2, CCL2, UGT1A7, FGF2, AVP, ICAM3, NPRL2, UGT1A10, UGT1A4, UGT1A8, UGT1A5, NCOA4, CYP2B6, PLEKHM2, SIRT1, ITCH, STX3,
SYT2, CD82, IL4, STXBP2, RAC3, UGT1A9, KLK8, SYP, AGT, PLD1, SNX31, TCIRG1, ALDOB, RAC1, HMOX1, MLPH, NECAB2, PFKM, ANXA2, GP2, TCN1, MB, DEFA3, HLA-DPB1, MUC1,
UGT1A3, FUT4, SLC34A1, GSTM2, PRSS1, ATP6AP2, GPR143, STAB1, DNTT, SLC30A2, SIDT2, TTR, RRAGD, ITGAL, NBEA, CYB5R4, CCR5, CD276, GCNT2, RAC2, DNASE2B, TARDBP, OGT, KLKB1, SPPL3,
KIR2DL1, THY1, ST8SIA2, FGF1, OCA2, MGRN1, MARCHF1, RAB9A, AP1AR, ATG4A, RAB31, POLL, VPS26A, NCR1, BCR, FAAH, SLC15A3, GLIS2, CLIC3, AVPR2, SCGB1D1, LRP8, MARCHF4, DAO, CCR7,
PRDX6, NQO1, OSBPL5, LCN2, LAMTOR2, SERPINC1, RAB2A, SNX27, CYB5R2, PLAAT1, P4HB, HLA-E, RNF126, VLDLR, CDC42, PIGA, BBS1, ARMC9, OSBP, NHLRC1, GLMP, SELE, MITF, EPM2A, CD69,
ALDOA, SLC36A2, EPOR, CYB5R5, SEBOX, DCD, TNFRSF1A, SLC9A6, WDR48, CLU, CD33, FYN, PDCD6IP, B4GALNT1, CTLA4, SLC5A7, CYB5R1, VPS13B, ATP6V1B2, CD59, MREG, TMPRSS15, NGLY1, SPPL2A, MT2A,
GOPC, GFAP, PLD2, UBR4, RICTOR, EIF2AK3, BAG3, ACE2, ALPI, ANXA1, GPI, ERBB4, EIF2S1, RNASET2, VPS8, LDHB, IRF7, PMM2, CPD, SNCAIP, SREBF2, STX11, MAPK1, RNF167, MYO5A,
HOOK1, IAPP, RIPK1, ADA, FYCO1, RNF31, MAPK14, FZD1, BBC3, CNR1, SLC35D3, CXCR2, TGFBI, DNM2, PRKAG2, BNIP3L, ZFYVE1, F3, KLRK1, NPL, TAC1, GNA15, RIGI, AIM2, WNK4,
RAB20, KIF5B, SNX6, COG7, SFTPB, TAP1, AR, ABCA3, NLE1, GNA11, SPPL2B, MINPP1, CPA4, ARSK, SLC39A7, ZSWIM5, C1QTNF8, NPR1, SLC36A3, CPE, CBLN1, FLOT2, EZR, UBD, IGKV1-17,
ERVW-1, SLC2A1, OPRM1, SNX25, HOOK3, VIP, TDO2, RPE65, VPS45, CCL21, PLP1, TECPR1, YIPF1, GSTM1, NPC1L1, MELTF, PLEKHF2, GOLPH3, TRAF6, NBEAL1, MARCHF2, CA2, TMEM131L, CSF3, NDUFB11,
KRAS, ULK2, RPS6, LGALS7, DYM, SHPK, HMGA2, SNX3, IGLV1-51, QSER1, GRP, ARSJ, CBLC, RAB25, APLP2, FOXO1, SDC2, BCL2L11, MGAT1, PEPD, MMP2, TRAF7, HBA2, CD5, LY96,
TREX1, RER1, UBE3A, NDUFA5, RABEP1, PMP22, VAMP2, ABCB6, ARRDC3, CSH1, SLC17A9, DNM1L, HSPD1, MMP12, P2RY13, F2R, ASAH2, IFT122, CNTN3, RAB33B, PSEN2, TIAL1, SMPD3, CAMKK2, LATS1,
ZFYVE26, NSMAF, DCTN2, APOD, CXCL2, TPD52, LYG2, GUCY2C, CCZ1B, CCZ1, FCGR3A, EDEM1, GAK, NOS2, CAV2, DEFA4, FXYD1, ZNF85, PPA2, AQR, DAPK2, ACOD1, PNN, EPG5, MORN2,
SERPINA13P, IRF2BP1, SPNS1, RAB24, COMTD1, LMX1B, RNF185, DRG1, CLEC3B, ANXA11, REG3G, PTBP2, SLC25A30, SYTL1, VMP1, IFIT5, CD177, IL3, CLEC16A, TPSAB1, EI24, LBP, CERK, CARD9, SCRG1,
RBBP9, NCBP1, CD226, MAP2K2, SLC4A1AP, PPP2R2B, CAPN7, NRDC, BOC, ALOX5AP, CPNE1, WDR83, SLPI, EXOC2, IL11, VAMP5, IRX2-DT, CEACAM6, SERPINB4, RBKS, PPARGC1B, LILRA1, GZMM, TPSG1, HDC,
MAVS, ST8SIA1, FGR, C7, CELA1, GZMK, MALL, PIGB, ATG9A, CBLN2, IL5, PTPN6, B3GNT3, NCF2, SLC49A4, CXCR1, KCNB1, WNK2, CDKL3, RBP3, RAPGEF3, KLRC1, BEAN1, TLR1, YJU2B,
ABCA5, CFD, TLR6, KLRD1, PHB2, CC2D1A, FPR1, SUPT20H, DNAJC13, DOCK8, HLA-A, LPAR4, STX2, TMEM127, CPA2, PIP5K1A, KIF25, RNF19A, UCKL1, CBLN4, ALS2, TANC1, ITGAE, CSNK1A1, LILRB1,
MTMR2, NEK4, CBLN3, TBC1D15, CDX1, BLVRB, SERPINB9, KLRC2, CORO1C, AHRR, CPA1, CD244, PLA2G5, NVL, SCAMP1, B4GALNT2, VARS1, CXCR3, EGOT, MTO1, B4GALT7, REEP5, SBF2, SVIL, RAB4B,
ZC3HAV1, HPD, C1QTNF5, CD27, CD8A, SCG3, EOMES, ETV3, KIR3DL2, PIP4K2A, FANCL, H3C2, H3C7, H3C8, H3C4, H3C12, H3C11, EPB41, CRYBA1, C19orf48P, STOM, KSR1, CCL5, ZC3H12A, BNIP1,
CD58, SGMS1, XPNPEP1, AMPD2, KCNJ13, HDAC10, OSTC, SCARF1, CERS1, BAMBI, DIRAS3, TPT1, PFN4, KIF21A, CD200, USP9X, PANX2, TP53INP1, PFN2, AGO2, DUT, GPR55, STXBP3, RAB5C, KRT9,
UBE2N, H3C6, TICAM1, H3C3, H3C10, PFN1, AKAP13, CXCL11, COMMD1, PLOD1, SEC31A, GRID2, TIMD4, RHOB, TMPRSS13, CCL17, PPP1R8, EXOC3, PDE6D, H3C1, DGKD, CRHBP, SYCN, KLK1, UMPS,
APOA4, PGM1, TSLP, GZMH, PITPNM1, HTRA1, CMAS, UTY, SPTLC2, ITK, CX3CL1, LXN, NPPB, GNPDA1, ACIN1, MRPS7, LGALS8, MAGI2, VPS72, CHM, PRDM1, KDELR1, DCLK3, ICAM2, CFP,
PCDH11Y, RPS6KB2, B4GALT3, B4GALT2, MIR210, PTPRA, UNC13B, KIF20A, ABCC4, PTAFR, PCDH11X, SLC20A2, MT3, CA3, PTPRB, USE1, NPRL3, VSX1, DMPK, HNRNPM, YBX3, DHX9, TGM2, GRAP2, PSMB4,
RALA, MON1A, CLEC7A, TRPM3, PCBP1, ROCK1, PPP1R9B, IL22, MAF, CD55, ANTXR2
